Set: regulation of neural retina development
Species: Danio rerio
Database: FishEnrichr library Phenotype GeneRIF
Set type: genes linked to the term through PubMed papers that mention both

Genes (11):
foxo4, vegfaa, wwtr1, zic2a, foxo6a, ranbp9, fbl, dre-mir-9-1, foxo6b, npas4l, yap1
